Gene list: Vaccinia virus (strain L-IVP)
Species: Homo sapiens
Database: Harmonizome dataset Virus MINT Protein-Virus Interactions
Set type: virus
Association: protein-virus associations from curated protein interaction studies
Measurement: association by literature curation

Genes (7):
- BID (BH3 interacting domain death agonist)
- BAK1 (BCL2 antagonist/killer 1)
- BAD (BCL2 associated agonist of cell death)
- PMAIP1 (phorbol-12-myristate-13-acetate-induced protein 1)
- BBC3 (BCL2 binding component 3)
- BAX (BCL2 associated X, apoptosis regulator)
- BCL2L11 (BCL2 like 11)
